Human betaherpesvirus 5 membrane protein UL14 (gene: UL14)
Homo sapiens, Enrichr library Virus-Host PPI P-HIPSTer 2020

Set type: human proteins that interact, or are predicted to interact, with a virus or viral protein
Resource: http://phipster.org/

Genes (46):
HAPLN2, LILRB1, YWHAB, SFN, CD226, YWHAG, B2M, VCAM1, RAD23B, ARRB2, YWHAQ, YWHAZ, CD8A, ITGA4, NGFR, SRC, BAG3, CDK2, KIR3DS1, STAT3, FN1, JAM2, ICOS, BRCA1, STAT1,
TTN, CD79B, ATM, ESR1, EZR, CD200R1L, ELAVL1, CSNK2A1, CLMP, MYBPC2, GSK3B, YWHAE, TRB, UBC, EGFR, LILRB2, GRB2, ARHGEF4, YWHAH, UBD, PSMD4
